abnormal excitatory synapse morphology
Mus musculus, Mouse Genome Informatics, Mammalian Phenotype annotations of single-gene genotypes

any structural anomaly of a synapse in which an action potential in the presynaptic cell increases the probability of an action potential occurring in the postsynaptic cell

Identifier: MP:0020357
Parent terms: is a abnormal synapse morphology

Genes whose perturbation gives this phenotype (16):
- Ank2 (ankyrin 2, brain): Ank2<em1Bnt>/Ank2<em1Bnt> PMID:31285321
- Atp6v0a1 (ATPase, H+ transporting, lysosomal V0 subunit A1): Atp6v0a1<em2Hisa>/Atp6v0a1<em2Hisa> PMID:33833240
- C1ql3 (C1q-like 3): C1ql3<tm1.2Sud>/C1ql3<tm1.2Sud> PMID:27478018
- Fmr1 (fragile X messenger ribonucleoprotein 1): Fmr1<tm1.1Ics>/Fmr1<tm1.1Ics> PMID:33692361
- Kctd13 (potassium channel tetramerisation domain containing 13): Kctd13<tm1.1(KOMP)Vlcg>/Kctd13<tm1.1(KOMP)Vlcg> PMID:29088697
- Kndc1 (kinase non-catalytic C-lobe domain (KIND) containing 1): Kndc1<tm1Mnkm>/Kndc1<tm1Mnkm> PMID:28264072
- Lrfn4 (leucine rich repeat and fibronectin type III domain containing 4): Lrfn4<tm1(KOMP)Vlcg>/Lrfn4<tm1(KOMP)Vlcg> PMID:26321637
- Prickle1 (prickle planar cell polarity protein 1): Prickle1<em1Yzou>/Prickle1<em1Yzou> PMID:34597683; Prickle1<em1Yzou>/Prickle1<+> PMID:34597683
- Prrt2 (proline-rich transmembrane protein 2): Prrt2<tm1a(KOMP)Wtsi>/Prrt2<tm1a(KOMP)Wtsi> PMID:28007585
- Ptprt (protein tyrosine phosphatase receptor type T): Ptprt<m1Rgsc>/Ptprt<m1Rgsc> PMID:32938684
- Rbfox3 (RNA binding protein, fox-1 homolog (C. elegans) 3): Rbfox3<tm1a(EUCOMM)Hmgu>/Rbfox3<tm1a(EUCOMM)Hmgu> PMID:27701470
- Rnf13 (ring finger protein 13): Rnf13<tm1.1Xgao>/Rnf13<tm1.1Xgao> PMID:22890573
- Shank2 (SH3 and multiple ankyrin repeat domains 2): Shank2<tm1Mgle>/Shank2<tm1Mgle> PMID:27903723
- Snap91 (synaptosomal-associated protein 91): Snap91<tm1.1Tmar>/Snap91<tm1.1Tmar> PMID:26412491
- Susd4 (sushi domain containing 4): Susd4<tm1Lex>/Susd4<tm1Lex> PMID:32179479
- Washc4 (WASH complex subunit 4): Washc4<em1Ssod>/Washc4<em1Ssod> PMID:33749590
